Organism: Mus musculus
Source: Gene Ontology annotations
Aspect: biological process
Evidence codes: ISO sequence orthology

Genes annotated directly (1):
- Adrb2 (adrenergic receptor, beta 2): involved in, ISO

Further genes annotated to more specific terms (48):
Gna14 Tgm2 App Gna11 Klf16 Oprm1 Htr3b Htr6 Nr4a3 Lrrk2 Adcy6 Drd2 Gna15 Htr2b Htr4 Gnaq Gnal Nr1h4 Drd1 Htr1a Slc6a4 Gnao1 Gm527 Rgs9 Aplp1
Taar1 Ptger1 Drd4 Nherf1 Drd5 Adcy5 Htr7 Htr3a Htt Htr2c Drd3 Ncstn Gnai1 Gper1 Sin3a Prkd1 Dnm2 Htr2a Gnas Flna Comt Slc1a1 Gnb5

GO term: response to catecholamine
Any process that results in a change in state or activity of a cell or an organism (in terms of movement, secretion, enzyme production, gene expression, etc.) as a result of a catecholamine stimulus. A catecholamine is any of a group of biogenic amines that includes 4-(2-aminoethyl)pyrocatechol [4-(2-aminoethyl)benzene-1,2-diol] and derivatives formed by substitution.
Identifier: GO:0071869
Synonyms: response to catecholamine stimulus
Parent terms: is a response to monoamine; is a response to oxygen-containing compound
Child terms with annotated genes: cellular response to catecholamine stimulus (46); response to norepinephrine (4); response to dopamine (43); response to oxidopamine (1)
